Organism: Macaca mulatta
Source: Gene Ontology annotations
Aspect: biological process
Evidence codes: IEA electronic annotation

Genes annotated directly (1):
- SLC5A10 (solute carrier family 5 member 10): involved in, IEA

GO term: mannose transmembrane transport
The process in which mannose is transported across a lipid bilayer, from one side of a membrane to the other. Mannose is the aldohexose manno-hexose, the C-2 epimer of glucose. The D-(+)-form is widely distributed in mannans and hemicelluloses and is of major importance in the core oligosaccharide of N-linked oligosaccharides of glycoproteins.
Identifier: GO:0015761
Parent terms: is a hexose transmembrane transport
